Organism: Drosophila melanogaster
Source: Gene Ontology annotations
Aspect: biological process
Evidence codes: IMP mutant phenotype

Genes annotated directly (1):
- Galt (Galactose-1-phosphate uridylyltransferase): involved in, IMP PMID:20519569

Further genes annotated to more specific terms (2):
- Gale (UDP-galactose 4'-epimerase)
- Galk (Galactokinase)

GO term: UDP-D-galactose metabolic process
The chemical reactions and pathways involving UDP-D-galactose, a substance composed of D-galactose in glycosidic linkage with guanosine diphosphate.
Identifier: GO:0052573
Synonyms: UDP-D-galactopyranose metabolic process; UDP-D-galactopyranose metabolism; UDP-D-galactose metabolism; UDP-galactose metabolic process; UDP-galactose metabolism; uridine diphosphate galactose metabolic process
Parent terms: is a nucleotide-sugar metabolic process
Child terms with annotated genes: UDP-galactose biosynthetic process (3)
